Gene set: AQP4
Species: Homo sapiens
Database: Harmonizome dataset Pathway Commons Protein-Protein Interactions
Description: aquaporin 4. This gene encodes a member of the aquaporin family of intrinsic membrane proteins that function as water-selective channels in the plasma membranes of many cells. The encoded protein is the predominant aquaporin found in brain. Two alternatively spliced transcript variants encoding distinct isoforms have been found for this gene. [provided by RefSeq, Jul 2008] (NCBI Entrez Gene Database, 361)
Link: http://www.ncbi.nlm.nih.gov/gene/361
Set type: interacting protein
Association: protein-protein associations from low-throughput or high-throughput protein-protein interaction data
Measurement: association by data aggregation

Genes (9):
- PRKCA (protein kinase C alpha)
- CSNK2A1 (casein kinase 2 alpha 1)
- AP3M1 (adaptor related protein complex 3 subunit mu 1)
- SNTA1 (syntrophin alpha 1)
- DAG1 (dystroglycan 1)
- DMD (dystrophin)
- AP2M1 (adaptor related protein complex 2 subunit mu 1)
- PSMD4 (proteasome 26S subunit ubiquitin receptor, non-ATPase 4)
- CSNK2A2 (casein kinase 2 alpha 2)
